anterior semicircular canal
Danio rerio, ZFIN single-gene phenotypes, by affected structure or process

One of three fluid-filled semicircular tubes, arranged orthogonally to each other in each ear.  The anterior semicircular canal is associated with the anterior crista. (See Anatomical Atlas entry for semicircular canals by T. Whitfield.)

Identifier: ZFA:0000314
Synonyms: anterior semicircular canals; anterior semicircular duct; rostral vertical semicircular canal
Parent terms: is a semicircular canal
Child terms with annotated genes: anterior crista primordium (5); anterior crista (22); dorsolateral septum (4); pillar of the anterior semicircular canal (7)
Aspect: zebrafish anatomy

Genes whose perturbation gives this phenotype (3):
- gly: (aplastic) gly<rw616/rw616> ZDB-PUB-071009-7
- sox10 (SRY-box transcription factor 10): (aplastic) sox10<t3/t3> ZDB-PUB-090112-20
- sparc (secreted protein, acidic, cysteine-rich (osteonectin)): (aplastic) AB + MO3-sparc ZDB-PUB-080429-7

Further genes annotated to more specific terms (33):
adgrg6, atp1b2b, atp2b1a, cldn3c, dzip1, ext2, eya1, eya4, glulb, greb1l, hdac6, hhip, ift74, igf1ra, igf1rb, jag1b, kei, kif3a, lmx1bb, loxhd1b, mib1, mir15a-1, mko, ndrg2, pdzd7a,
pi4kb, ptch1, rbm24a, smo, smpx, sufu, tbx1, ttll3
